Organism: Homo sapiens
Source: ChEA3 tissue library, lymphatic
Content: genes co-expressed with the factor in samples of this tissue

Co-expressed genes (300):
NSMCE3, STK17A, CMTM7, ISG20, PEX26, LYSMD2, BCL11A, LY86, SIT1, PDCD7, SLC5A10, BLOC1S4, ZNF821, ING2, RAB11FIP4, TMEM170A, KDM2B, MORN3, ARL11, SUDS3, VPREB3, SLC9B1, GATC, ARF6, ZNF329,
ZNF394, ZC3H18, ZNF419, BCAS4, USP27X, DAPP1, CMB9-22P13.1, LBH, ACSS1, YTHDC1, TSLIG3C, RHOH, RP9, ZNF101, MCUB, BORCS8-MEF2B, CD180, RPL11, TARS3, TAF8, JHY, TRAPPC2, YPEL1, INKA1, CXorf38,
RNF216P1, RTF1, PIP4K2A, PSPN, DDX27, VMAC, HNRNPA3, RPL12, POU5F1B, C17orf67, GMIP, FCMR, ANKRD16, ZRSR2, PUS1, LIMD2, QRSL1, ZNF554, MPIG6B, RINL, SART1, RILPL2, RNGTT, LSM14A, HLA-DPB1,
RPL32P1, BFSP2, GGA2, WIPI2, RPL21P75, PLD4, RP11-330H6.5, CACNG2, BTG1, ZNF395, ASB16, RPL36A-HNRNPH2, SIDT1, DNLZ, SAFB2, ING1, MARCHF9, RNF145, PPP4R3A, ETS1, RPS2, EIF3H, JADE2, RP11-43P5.1, ZNF250,
SNX2, HVCN1, ZDHHC24, PDCD2, YBEY, LSM8, AC091633.2, NKRF, HLA-DOB, UIMC1, PRCD, SNX22, BTK, MLANA, NCF1C, NCF1, FBRS, LYL1, LRFN1, SWAP70, RPL13A, CD40, RUNDC1, SNX29P2, HNRNPL,
PPP1R16B, TNFRSF13C, PM20D2, RPL39L, RPL22, WDR82, MAGEE1, ZNF786, RBM17, HNRNPD, UBXN1, RP11-666O2.5, PANK2, FOXO1, COPS7B, GAPT, SMIM20, DIRAS2, CARMIL2, RPL27A, SPRING1, CD79B, PEBP1P3, CNOT6L, SCAF8,
ERICH1, KCMF1, RP4-583P15.15, KLHL36, TMX4, EEIG1, RHD, ZNF829, POU2F2, CD22, TRMT10B, ZNF14, PLXNA3, NGLY1, RPL34, FBL, WASF4P, BCL7A, TMEM192, STKLD1, RPL13AP17, DDX50P1, TLR10, MTFMT, RP3-340H11.2,
PPP1R3E, CHD7, MPHOSPH8, ANKRD13A, CNR2, SEPTIN7P7, RP11-444B24.2, BNIP3P37, MRNIP, ADNP, REXO4, ORAI2, RP11-542E6.3, PRKCB, BTN2A2, ATP6V1E2, AL354828.1, H3-5, RAD9A, RPS23P6, CRYBG1, KCNG4, XXBAC-BCX105G6.12, TERF2IP, UBE2D2,
SIPA1, H2BC20P, NUCKS1P1, SEMA7A, MAP4K2, RP11-52I18.1, ARHGAP24, VAV1, WDR33, NCF1B, SEL1L3, TTF1, ANKRD19P, PABPC3, CNOT11, FRRS1L, FAM107B, MARCKSL1, RPS8, RP3-476K8.4, IGHVII-30-43, TNFSF9, THAP12, ZNF90, P2RX5-TAX1BP3,
TERB1, TRIM16L, C8orf44, ZNF20, SYTL1, RPS15A, RNASET2, MLLT6, SERBP1P3, H2AC25, RPLP1P11, RPS23P7, EVI2A, SNRPD1, POLG, GABPB1, RPL17P40, DDI2, NPM1P52, RPS15AP25, FAM78A, RPP14, FBXW7, ERCC5, HSP90AB6P,
RP11-543E8.2, EEF1B2, VHL, RBM38, HYPK, GNG7, OPA3, RAP1AP, SYF2, SRSF8, MBD4, RPS4XP19, RP3-510O8.3, ZNF397, TIPE1, ELAVL1, HMGB1P21, HPS4, MTERF4, HNRNPKP3, SMCR8, RP11-722G7.1, EIF3M, RP11-344H11.5, RP4-570O12.2,
OSBPL2, WIPF1, PLEKHF2, WBP11P1, HMGB1P39, GOLGA6L22, RPS4XP20, RP3-417G15.1, PUS10, RPL10P1, NPM1P8, RP11-123M21.2, RP11-473P24.2, CD2BP2, SMARCD1, STRBP, HNRNPUL2, RPS18, HMGB3P11, SLC12A9, RP11-159K7.1, C15orf62, RP1-182O16.1, YTHDC2, RPS8P6

Transcription factor: TGIF2 (TGFB induced factor homeobox 2)
